CTD Gene-Chemical Interactions
Organism: Homo sapiens
Source: Harmonizome
Chemical-gene interactions curated from literature

allyl methyl sulfide: CYP1A2, CYP2E1
cadmium selenide: MAPK1, MAPK14, MAPK3, NFKBIA
  A cadmium molecular entity that has formula CdSe. (Chemical Entities of Biological Interest Ontology, CHEBI_50834)
Phytanic Acid: FABP1, PPARA, PPARG, RXRB, SCP2
  A branched-chain saturated fatty acid consisting of hexadecanoic acid carrying methyl substituents at positions 3, 7, 11 and 15. (Chemical Entities of Biological Interest Ontology, CHEBI_16285)
monoferrous acid citrate: HMOX1
4-(3-pentylamino)-2,7-dimethyl-8-(2-methyl-4-methoxyphenyl)pyrazolo(1,5-a)pyrimidine: NR1I2, NR1I3, TSHB
mycophenolic acid glucuronide: ABCC2
7,7-diphenyl-2-(1-imino-2-(2-methoxyphenyl)ethyl)perhydroisoindol-4-one: TAC1, TACR1
2-tert-butyl-9-fluoro-3,6-dihydro-7H-benz(h)imidazo(4,5-f)isoquinoline-7-one: BCL2, F3, F7
N-(2-(2-methoxy-6H-dipyrido(2,3-a-3,2-e)pyrrolizin-11-yl)ethyl)-2-furamide: MTNR1A, MTNR1B, NQO2
deuterohemin-alanyl-histidyl-threonyl-valyl-glutamyl-lysine: AKT1
polycyclic aromatic hydrocarbons-DNA adduct: CYP1A1, GSTM1, GSTP1, NAT2, NQO1
2-(4-(2-(((1,2)-2-hydroxy-2-(4-hydroxyphenyl)-1-methylethyl)amino)ethyl)phenoxy)-2-methylpropionic acid: ADRB3
3',4'-dimethoxy-alpha-naphthoflavone: AHR, C3, CD55, IL1B, IL6, RELA
2-amino-6-(2-(cyclopropylmethoxy)-6-hydroxyphenyl)-4-piperidin-4-yl nicotinonitrile: NFKBIA, RELA
molybdenum chloride: CD80, IL1B, IL6, TNF
quercetin 3-acetyl-7,3',4'-trisulfate: F2, SERPIND1, TBXA2R
2-methyl-4-(N-propyl-N-cycloproanemethylamino)-5-chloro-6-(2,4,6-trichloranilino)pyrimidine: CRH
methyl pyruvate: AKT1, SLC2A4
  An alpha-ketoester that has formula C4H6O3. (Chemical Entities of Biological Interest Ontology, CHEBI_51850)
7-(2-(4-(4-nitrobenzene)piperazinyl)ethyl)-1,3-dimethylxanthine: NOS2, TNF
Ketone Bodies: FGF21
  A carbonyl compound produced as a water-soluble byproduct when fatty acids are broken down for energy in the liver. There are three endogenous ketone bodies: acetone, acetoacetic acid, and (R)-3-hydroxybutyric acid; others may be produced as a result of the metabolism of synthetic triglycerides. (Chemical Entities of Biological Interest Ontology, CHEBI_73693)
2-amino-6-boronohexanoic acid: ARG1, ARG2
N-(4-bromo-2-fluorophenyl)-6-methoxy-7-((1-methylpiperidin-4-yl)methoxy)quinazolin-4-amine: EGFR, RET, SOX17
  A quinazoline that is 7-[(1-methylpiperidin-4-yl)methoxy]quinazoline bearing additional methoxy and 4-bromo-2-fluorophenylamino substituents at positions 6 and 4 respectively. Used for the treatment of symptomatic or progressive medullary thyroid cancer in patients with unresectable locally advanced or metastatic disease. (Chemical Entities of Biological Interest Ontology, CHEBI_49960)
Amoxicillin-Potassium Clavulanate Combination: CXCL8
2-methyl-5-isopropenylcyclohex-2-enone oxime: CYP1A1, CYP1B1, CYP2B6
vitamin K1 oxide: VKORC1, VKORC1L1
prostaglandin D3: IL1B, PTGS2
  A prostaglandins D that has formula C20H30O5. (Chemical Entities of Biological Interest Ontology, CHEBI_34939)
butyloxycarbonyl-phenylalanyl-leucyl-phenylalanyl-leucyl-phenylalanine: HMOX1, IL1B, NOS2, TNF
6-(4-fluorophenyl)-2,3-dihydro-5-(4-pyridinyl)imidazo(2,1-b)thiazole: CTF1, MAPK14, PTGS2, TNF, TOP2A
thiodipropionic acid: HSPB1, STMN1
isovaleric acid: UGT1A10, UGT1A3, UGT1A7, UGT1A8
  A C5, branched-chain saturated fatty acid. (Chemical Entities of Biological Interest Ontology, CHEBI_28484)
